PSEN1 (Homo sapiens): relations recorded in curated interaction databases

PSEN1 interacts with ACTA1 (IntAct) [PMID 27036734]; ACTB (IntAct) [PMID 27036734]; ACTN1 (IntAct/BioGRID) [PMID 21163940]; ADAM10 (IntAct) [PMID 30538620]; ADGRE5 (BioGRID) [PMID 33961781]; ALDH9A1 (BioGRID) [PMID 31536960]; AP1M2 (BioGRID) [PMID 21163940]; AP2B1 (IntAct) [PMID 32814053]; APBA1 (IntAct/HPRD) [PMID 11083918, 12196555, 16007100]; APBA2 (IntAct) [PMID 29578633]; APBB1 (HPRD) [PMID 14572442]; APH1A (BIND/IntAct/DIP/BioGRID/HPRD) [PMID 12297508, 12471034, 14572442, 15474363, 17911105, 18667537 and 3 more]; APH1B (BioGRID/HPRD) [PMID 12471034, 15474363]; APOE (IntAct/BioGRID) [PMID 21163940]; APP (BIND/IntAct/DIP/BioGRID/HPRD) [PMID 9223340, 10078972, 10593990, 10801777, 11083918, 12196555 and 7 more]; ARF4 (IntAct/BioGRID) [PMID 25959826]; ARL1 (IntAct/BioGRID) [PMID 25959826]; ATP2A2 (IntAct/BioGRID) [PMID 25959826]; ATP9A (IntAct) [PMID 25893612]; BACE1 (BIND/IntAct/HPRD) [PMID 12901838, 30538620]; BAG2 (IntAct/BioGRID) [PMID 25959826]; BAG6 (IntAct/BioGRID) [PMID 25959826]; BCAP31 (IntAct/BioGRID) [PMID 25959826]; BCL2 (BIND/BioGRID/HPRD) [PMID 10521466, 15905180]; BCL2L1 (IntAct/BioGRID/HPRD) [PMID 10446169].
PSEN1 interacts with CASK (IntAct) [PMID 12196555]; CASP1 (BIND/HPRD) [PMID 10069390]; CASP3 (BIND/HPRD) [PMID 10069390]; CASP4 (BIND/HPRD) [PMID 10069390]; CASP6 (HPRD) [PMID 10069390]; CASP7 (BIND/HPRD) [PMID 10069390]; CASP8 (HPRD) [PMID 10069390]; CDC37 (IntAct/BioGRID) [PMID 21163940]; CDC6 (BIND) [PMID 10521466]; CDH1 (IntAct/BioGRID/HPRD) [PMID 10635315, 11953314, 16126725, 19114997, 34591612]; CDH12 (BioGRID) [PMID 33961781]; CDH2 (BioGRID) [PMID 20696212]; CDH8 (IntAct/BioGRID) [PMID 28514442, 33961781]; CDK5 (IntAct/BioGRID/HPRD) [PMID 12056836, 21163940]; CDKN2A (IntAct/BioGRID) [PMID 25959826]; CFL1 (IntAct/BioGRID) [PMID 21163940]; CFTR (IntAct) [PMID 26618866, 36012204]; CHCHD4 (BioGRID) [PMID 31536960]; CHMP1A (IntAct/BioGRID) [PMID 25959826]; CIB1 (BIND/BioGRID/HPRD) [PMID 10366599]; CLEC16A (BioGRID) [PMID 36538041]; CLSTN1 (BioGRID) [PMID 15037614]; CNOT7 (IntAct/BioGRID) [PMID 25959826]; CNTNAP1 (IntAct) [PMID 25893612]; CPE (IntAct) [PMID 32814053].
PSEN1 interacts with CTNNA1 (BioGRID/HPRD) [PMID 10635315]; CTNNB1 (BIND/BioGRID/HPRD) [PMID 9632714, 9738936, 9852041, 10037471, 10341227, 11193155 and 2 more]; CTNND1 (BioGRID/HPRD) [PMID 10208590, 11226248, 28069439]; CTNND2 (BIND/DIP/HPRD) [PMID 9223106, 10037471, 10208590]; CYP2C18 (BioGRID) [PMID 21163940]; CYP2C8 (BioGRID) [PMID 21163940]; CYP51A1 (IntAct/BioGRID) [PMID 25959826]; DAG1 (IntAct/DIP) [PMID 18942891]; DALRD3 (IntAct) [PMID 32814053]; DCLRE1B (IntAct) [PMID 32814053]; DDOST (IntAct/BioGRID) [PMID 25959826]; DDX20 (IntAct/BioGRID) [PMID 25959826]; DEGS1 (IntAct/BioGRID) [PMID 25959826]; DHCR24 (IntAct/BioGRID) [PMID 25959826]; DHX9 (BioGRID) [PMID 22939629]; DLL1 (HPRD) [PMID 12794186]; DNAJA1 (IntAct/BioGRID) [PMID 25959826]; DNAJA2 (IntAct/BioGRID) [PMID 25959826]; DNAJB11 (IntAct/BioGRID) [PMID 25959826]; DNAJB12 (IntAct/BioGRID) [PMID 25959826]; DNAJC2 (BioGRID) [PMID 35271311]; DNAJC7 (IntAct/BioGRID) [PMID 25959826]; DNER (IntAct/DIP) [PMID 18942891]; DOCK3 (HPRD) [PMID 10854253]; DSG2 (IntAct/DIP) [PMID 18942891].
PSEN1 interacts with DSP (BioGRID) [PMID 22939629]; DTNA (BioGRID) [PMID 22939629]; DUOXA2 (BioGRID) [PMID 33961781]; ECSIT (IntAct/BioGRID) [PMID 21163940]; EFHD1 (IntAct/BioGRID) [PMID 21163940]; EFNB2 (HPRD) [PMID 16511561]; EIF4G1 (IntAct/BioGRID) [PMID 25959826]; EMC1 (IntAct/BioGRID) [PMID 25959826]; EMC2 (IntAct/BioGRID) [PMID 25959826]; EMC8 (IntAct/BioGRID) [PMID 25959826]; ENSA (IntAct/BioGRID) [PMID 21163940]; EPB41L3 (IntAct/BioGRID) [PMID 21163940]; ERLIN2 (IntAct/BioGRID) [PMID 22771797, 25959826]; ERN1 (BioGRID/HPRD) [PMID 10587643]; ESYT1 (IntAct/BioGRID) [PMID 25959826]; ETFA (BioGRID) [PMID 10527805]; FADS1 (IntAct/BioGRID) [PMID 25959826]; FADS2 (IntAct/BioGRID) [PMID 25959826]; FAF2 (IntAct/BioGRID) [PMID 25959826]; FBXL12 (BioGRID) [PMID 21163940]; FBXW7 (BioGRID/HPRD) [PMID 12354302]; FEZ2 (IntAct) [PMID 32814053]; FGF13 (BioGRID) [PMID 21163940]; FKBP8 (BioGRID) [PMID 15905180]; FLNA (IntAct/DIP/HPRD) [PMID 9437013, 10393925].
PSEN1 interacts with FLNB (IntAct/BioGRID/HPRD) [PMID 9437013]; FLOT2 (IntAct) [PMID 25893612]; FMR1 (IntAct) [PMID 32814053]; FTL (IntAct) [PMID 32814053]; GAP43 (IntAct) [PMID 25893612]; GAPDH (IntAct/BioGRID) [PMID 21163940]; GCDH (IntAct/BioGRID) [PMID 21163940]; GDI1 (HPRD) [PMID 15480879]; GFAP (BioGRID/HPRD) [PMID 12058025]; GLB1 (BioGRID) [PMID 25959826]; GPR45 (BioGRID) [PMID 33961781]; GSAP (BioGRID) [PMID 20811458]; GSK3B (IntAct/BioGRID/HPRD) [PMID 10997338, 11104755, 11193155, 16814287, 17360711]; H3C1 (IntAct) [PMID 32814053]; H3C10 (IntAct) [PMID 32814053]; H3C11 (IntAct) [PMID 32814053]; H3C12 (IntAct) [PMID 32814053]; H3C2 (IntAct) [PMID 32814053]; H3C3 (IntAct) [PMID 32814053]; H3C4 (IntAct) [PMID 32814053]; H3C6 (IntAct) [PMID 32814053]; H3C7 (IntAct) [PMID 32814053]; H3C8 (IntAct) [PMID 32814053]; HACD3 (IntAct/BioGRID) [PMID 25959826]; HCN2 (IntAct) [PMID 25893612].
PSEN1 interacts with HERPUD1 (BioGRID/HPRD) [PMID 11799129, 14550564]; HIF1AN (IntAct) [PMID 21115843]; HMGB1 (BioGRID) [PMID 21163940]; HNRNPK (IntAct) [PMID 27036734]; HRAS (IntAct/BioGRID) [PMID 30194290]; HSD17B12 (IntAct/BioGRID) [PMID 25959826]; HSPA5 (IntAct/BioGRID) [PMID 25959826]; HSPA8 (IntAct/BioGRID) [PMID 25959826]; HSPB1 (IntAct/BioGRID) [PMID 25959826]; HTRA2 (IntAct) [PMID 10971580]; HYAL2 (IntAct) [PMID 32814053]; ICAM5 (BioGRID/HPRD) [PMID 11719200]; IQSEC1 (IntAct) [PMID 32814053]; IRAK2 (BioGRID) [PMID 18996842]; ITSN2 (BioGRID) [PMID 21163940]; IVD (BioGRID) [PMID 31536960]; JUP (BioGRID/HPRD) [PMID 16306047, 19114997]; KANK2 (IntAct/BioGRID) [PMID 21163940]; KBTBD4 (IntAct) [PMID 32814053]; KCNIP3 (BioGRID/HPRD) [PMID 9771752, 10854253, 12207970]; KCNIP4 (BioGRID) [PMID 11847232]; KLRB1 (BioGRID) [PMID 33961781]; KRAS (IntAct/BioGRID) [PMID 30194290, 34079125]; KRTAP9-2 (IntAct) [PMID 32814053]; LAMTOR1 (BioGRID) [PMID 34079125].
PSEN1 interacts with LDHAL6B (IntAct) [PMID 32814053]; MAGEB2 (IntAct/BioGRID) [PMID 25959826]; MAPK9 (BioGRID) [PMID 18667537]; MAPT (BioGRID/HPRD) [PMID 9689133]; MCFD2 (BioGRID) [PMID 31536960]; METTL2A (HPRD) [PMID 11738826]; METTL2B (HPRD) [PMID 11738826]; MFSD4A (BioGRID) [PMID 33961781]; MGARP (IntAct/BioGRID) [PMID 32814053, 33961781]; MLEC (IntAct/BioGRID) [PMID 25959826]; MLF1 (IntAct/BioGRID) [PMID 25959826]; MRFAP1 (IntAct) [PMID 32814053]; MRTFA (IntAct) [PMID 32814053]; MTCH1 (IntAct/HPRD) [PMID 10551805, 12377771]; NAAA (BioGRID) [PMID 33961781]; NCSTN (BIND/IntAct/DIP/BioGRID/HPRD) [PMID 10993067, 12297508, 12471034, 14572442, 15257293, 15474363 and 10 more]; NDUFS7 (IntAct) [PMID 25893612]; NDUFS8 (BioGRID) [PMID 22939629]; NOS3 (BioGRID) [PMID 21163940]; NOTCH1 (BioGRID/HPRD) [PMID 10077672, 14622115, 28351972]; NOTCH2 (HPRD) [PMID 11518718, 19723764]; NOTCH3 (HPRD) [PMID 11090127, 11518718, 20361945]; NOTCH4 (HPRD) [PMID 11090127, 11518718, 20361945]; NPR1 (IntAct/DIP) [PMID 18942891]; NRAS (IntAct/BioGRID) [PMID 30194290].
PSEN1 interacts with OOSP2 (IntAct) [PMID 32814053]; OTUB1 (IntAct) [PMID 32814053]; OXCT1 (IntAct/BioGRID) [PMID 21163940]; P2RY8 (BioGRID) [PMID 33961781]; PCBP2 (IntAct/BioGRID) [PMID 25959826]; PDCD4 (BioGRID) [PMID 21163940]; PDZK1IP1 (IntAct) [PMID 32814053]; PGD (BioGRID) [PMID 31536960]; PGRMC1 (IntAct/BioGRID) [PMID 25959826]; PIK3R1 (HPRD) [PMID 15192701]; PKP4 (BIND/IntAct/BioGRID/HPRD) [PMID 10037471, 10092585]; PLEKHA4 (BioGRID) [PMID 31091453]; PLK1 (IntAct) [PMID 32814053]; PLPP1 (IntAct) [PMID 32814053]; PLXDC2 (IntAct/DIP) [PMID 18942891]; POMK (BioGRID) [PMID 33961781]; PRAM1 (IntAct/BioGRID) [PMID 21163940]; PRDX2 (BioGRID) [PMID 21163940]; PRKACA (HPRD) [PMID 14576165]; PRKCZ (HPRD) [PMID 14576165]; PSEN2 (IntAct/BioGRID) [PMID 12471034, 15474363, 21163940]; PSENEN (BIND/IntAct/DIP/BioGRID/HPRD) [PMID 12198112, 12639958, 14572442, 15322109, 15474363, 16641999 and 5 more]; PSMA2 (IntAct/BioGRID) [PMID 25959826]; PSMA4 (IntAct/BioGRID) [PMID 25959826]; PSMA5 (IntAct/BioGRID) [PMID 10527805, 25959826].
PSEN1 interacts with PSMA6 (IntAct/BioGRID) [PMID 25959826]; PSMA7 (IntAct/BioGRID) [PMID 25959826]; PSMB1 (IntAct/BioGRID) [PMID 10527805, 25959826]; PSMB2 (IntAct/BioGRID) [PMID 25959826]; PSMB5 (IntAct/BioGRID) [PMID 25959826]; PSMC2 (IntAct/BioGRID) [PMID 25959826]; PSMC3 (IntAct/BioGRID) [PMID 25959826]; PSMD14 (IntAct/BioGRID) [PMID 25959826]; PSMD2 (IntAct/BioGRID) [PMID 25959826]; PTGER4 (BioGRID) [PMID 19407341]; PTPRN2 (BioGRID) [PMID 33961781]; RAB11A (IntAct/DIP/HPRD) [PMID 10369872]; RAB3A (IntAct/BioGRID) [PMID 21163940]; RAD23A (BioGRID) [PMID 21163940]; RAMP3 (BioGRID) [PMID 33961781]; RANGAP1 (IntAct/BioGRID) [PMID 25959826]; RDH11 (IntAct/BioGRID) [PMID 25959826]; RHBDD2 (IntAct/BioGRID) [PMID 25959826]; RHEB (BioGRID) [PMID 21163940]; RMDN3 (IntAct/BioGRID) [PMID 21163940]; RNF111 (IntAct) [PMID 32814053]; RNF112 (IntAct) [PMID 32814053]; RNF32 (BioGRID) [PMID 21163940]; RPL10 (DIP) [PMID 10508860]; RPL38 (IntAct/BioGRID) [PMID 25959826].
PSEN1 interacts with RPN1 (IntAct) [PMID 25959826]; RPN2 (IntAct/BioGRID) [PMID 25959826]; RYBP (IntAct) [PMID 32814053]; RYR2 (BioGRID) [PMID 24029002]; S1PR4 (BioGRID) [PMID 33961781]; SAR1A (IntAct/BioGRID) [PMID 25959826]; SCAF11 (HPRD) [PMID 10069390]; SCD (IntAct/BioGRID) [PMID 25959826]; SCN1A (BioGRID) [PMID 21163940]; SERP2 (BioGRID) [PMID 33961781]; SGSM1 (IntAct) [PMID 32814053]; SKIC8 (IntAct) [PMID 32814053]; SKP1 (IntAct/BioGRID) [PMID 25959826]; SLC10A6 (IntAct/BioGRID) [PMID 32296183]; SLC1A1 (BioGRID) [PMID 33961781]; SLC1A5 (IntAct/BioGRID) [PMID 25959826]; SLC2A13 (IntAct) [PMID 25893612]; SLC2A3 (IntAct) [PMID 25893612]; SOAT1 (IntAct/BioGRID) [PMID 25959826]; SPAG8 (IntAct) [PMID 32814053]; SPPL2B (IntAct/BioGRID) [PMID 28514442, 33961781]; SRPRB (IntAct/BioGRID) [PMID 25959826]; SSR1 (IntAct/BioGRID) [PMID 25959826]; SSR3 (IntAct/BioGRID) [PMID 25959826]; SSR4 (IntAct/BioGRID) [PMID 25959826].
PSEN1 interacts with ST13 (IntAct/BioGRID) [PMID 21163940]; ST3GAL1 (BioGRID) [PMID 33961781]; STAMBPL1 (BioGRID) [PMID 21163940]; STT3A (IntAct/BioGRID) [PMID 25959826]; STX1A (BIND) [PMID 10891589]; STX5 (BIND) [PMID 15109302]; STXBP1 (IntAct) [PMID 25893612]; SVBP (IntAct) [PMID 27036734]; SYNGR1 (BioGRID) [PMID 33961781]; TAX1BP3 (BioGRID) [PMID 33961781]; TBL3 (IntAct/BioGRID) [PMID 25959826]; TCF7L2 (BioGRID/HPRD) [PMID 11504726]; TDP2 (IntAct/BioGRID) [PMID 21988832]; TGFBR1 (BioGRID) [PMID 24399296]; TMCO1 (IntAct/BioGRID) [PMID 25959826]; TMED10 (IntAct/BioGRID) [PMID 16641999, 25959826]; TMED2 (IntAct) [PMID 16641999]; TMEM30A (BioGRID) [PMID 31536960]; TMEM33 (IntAct/BioGRID) [PMID 25959826]; TMEM43 (IntAct/BioGRID) [PMID 25959826]; TMPRSS11B (BioGRID) [PMID 33961781]; TNFRSF11B (IntAct) [PMID 32814053]; TOMM22 (BioGRID) [PMID 31536960]; TRAF6 (BioGRID) [PMID 18996842, 19012753, 23707529, 24399296]; TREM2 (IntAct) [PMID 29611543].
PSEN1 interacts with TRIM67 (BioGRID) [PMID 36215168]; TSPAN5 (BioGRID) [PMID 33961781]; TUBA1B (BioGRID) [PMID 21163940]; TUBA4A (IntAct) [PMID 27036734]; TUBB (IntAct) [PMID 27036734]; TXNRD2 (BioGRID) [PMID 31536960]; UBC (BioGRID) [PMID 24399296, 25959826]; UBQLN1 (IntAct/BioGRID/HPRD) [PMID 11076969, 16813565, 16815845]; UMPS (IntAct/BioGRID) [PMID 21163940]; UNK (BioGRID) [PMID 25737280]; VAMP3 (BioGRID) [PMID 35271311]; VASN (IntAct/DIP) [PMID 18942891]; VDAC1 (IntAct) [PMID 25893612]; VIPR1 (BioGRID) [PMID 33961781]; YME1L1 (BioGRID/HPRD) [PMID 12214059]; ZMAT2 (IntAct) [PMID 32814053]; ZW10 (IntAct/BioGRID) [PMID 25959826].
PSEN1 is in a complex with APH1A (CORUM) [PMID 12297508, 12740439, 12794186, 15274632, 15286082, 15890777 and 2 more]; APH1B (CORUM) [PMID 15286082]; APP (CORUM) [PMID 9223340]; BSG (CORUM) [PMID 15890777]; DLL1 (CORUM) [PMID 12794186]; NCSTN (CORUM) [PMID 12297508, 12740439, 12794186, 15274632, 15286082, 15890777 and 2 more]; PSENEN (CORUM) [PMID 12740439, 12794186, 15274632, 15286082, 15890777, 16636269 and 1 more]; TMED10 (CORUM) [PMID 16641999].